Set: GBAF complex
Species: Homo sapiens
Database: Harmonizome dataset GO Cellular Component Annotations 2025
Link: http://amigo.geneontology.org/amigo/term/GO:0140288
Set type: cellular component
Association: gene-cellular component associations from curated gene annotations
Measurement: association by literature curation

Genes (14):
- ACTL6A (actin like 6A)
- SMARCD1 (SWI/SNF related BAF chromatin remodeling complex subunit D1)
- BCL7A (BAF chromatin remodeling complex subunit BCL7A)
- SS18 (SS18 subunit of BAF chromatin remodeling complex)
- SMARCC1 (SWI/SNF related BAF chromatin remodeling complex subunit C1)
- BICRAL (BICRA like chromatin remodeling complex associated protein)
- BICRA (BRD4 interacting chromatin remodeling complex associated protein)
- ACTL6B (actin like 6B)
- SMARCA4 (SWI/SNF related BAF chromatin remodeling complex subunit ATPase 4)
- BRD9 (bromodomain containing 9)
- POTEF (POTE ankyrin domain family member F)
- BCL7B (BAF chromatin remodeling complex subunit BCL7B)
- SMARCA2 (SWI/SNF related BAF chromatin remodeling complex subunit ATPase 2)
- BCL7C (BAF chromatin remodeling complex subunit BCL7C)
